Disease: nuclear type mitochondrial complex I deficiency 6
Species: Homo sapiens
Database: Rat Genome Database disease ontology annotations
Description: A nuclear type mitochondrial complex I deficiency that has material basis in homozygous or compound heterozygous mutation in the NDUFS2 gene on chromosome 1q23.
Identifier: DOID:0112066
Synonyms: MC1DN6
Parent terms: is a autosomal recessive disease; is a nuclear type mitochondrial complex I deficiency
Evidence codes: IAGP association of genotype and phenotype

Genes annotated directly (1):
- NDUFS2 (NADH:ubiquinone oxidoreductase core subunit S2): IAGP from ClinVar; IAGP from OMIM; IAGP from ClinVar PMID:11220739; 4 more
